autosomal recessive nonsyndromic deafness 3
Rattus norvegicus, Alliance of Genome Resources disease annotations

An autosomal recessive nonsyndromic deafness that is characterized by prelingual onset with severe to profound, stable hearing loss and has material basis in mutation in the MYO15A gene on chromosome 17p11.

Identifier: DOID:0110488
Synonyms: autosomal recessive deafness 3; autosomal recessive deafness 3, neurosensory nonsyndromic recessive deafness 3; autosomal recessive nonsyndromic hearing loss 3; DFNB3; neurosensory nonsyndromic recessive deafness 3; NRSD3
Parent terms: is a autosomal recessive nonsyndromic deafness
Evidence codes: IEA electronic annotation

Associated genes (1):
- Myo15a (myosin XVA): implicated via orthology, IEA based on MYO15A (Hsa), Myo15a (Mmu)
